Organism: Mus musculus
Source: miEAA, KEGG mature

microRNAs (159):
mmu-let-7b-5p, mmu-miR-105, mmu-miR-10a-5p, mmu-miR-10b-5p, mmu-miR-1187, mmu-miR-1195, mmu-miR-1198-5p, mmu-miR-1199-5p, mmu-miR-124-3p, mmu-miR-129-1-3p, mmu-miR-129-2-3p, mmu-miR-129-5p, mmu-miR-133a-3p, mmu-miR-134-5p, mmu-miR-136-5p, mmu-miR-139-5p, mmu-miR-142a-3p, mmu-miR-142a-5p, mmu-miR-149-5p, mmu-miR-150-5p, mmu-miR-153-3p, mmu-miR-155-5p, mmu-miR-15a-5p, mmu-miR-17-5p, mmu-miR-181a-5p,
mmu-miR-182-5p, mmu-miR-185-5p, mmu-miR-187-3p, mmu-miR-1892, mmu-miR-1896, mmu-miR-1912-3p, mmu-miR-1933-5p, mmu-miR-1949, mmu-miR-199a-3p, mmu-miR-199b-3p, mmu-miR-19b-3p, mmu-miR-1b-5p, mmu-miR-203-3p, mmu-miR-207, mmu-miR-216b-5p, mmu-miR-216c-5p, mmu-miR-223-3p, mmu-miR-24-3p, mmu-miR-26a-5p, mmu-miR-291a-3p, mmu-miR-294-3p, mmu-miR-295-3p, mmu-miR-297a-5p, mmu-miR-297b-3p, mmu-miR-297b-5p,
mmu-miR-297c-5p, mmu-miR-298-5p, mmu-miR-301b-3p, mmu-miR-302a-3p, mmu-miR-302b-3p, mmu-miR-302d-3p, mmu-miR-3059-5p, mmu-miR-3064-5p, mmu-miR-3082-5p, mmu-miR-3085-3p, mmu-miR-3086-3p, mmu-miR-3087-3p, mmu-miR-3089-5p, mmu-miR-3097-3p, mmu-miR-3097-5p, mmu-miR-3098-3p, mmu-miR-30e-5p, mmu-miR-3100-3p, mmu-miR-3100-5p, mmu-miR-3103-3p, mmu-miR-3110-5p, mmu-miR-324-3p, mmu-miR-329-3p, mmu-miR-335-3p, mmu-miR-337-5p,
mmu-miR-339-5p, mmu-miR-340-5p, mmu-miR-342-3p, mmu-miR-344d-3p, mmu-miR-344e-3p, mmu-miR-346-5p, mmu-miR-3470a, mmu-miR-3470b, mmu-miR-3473a, mmu-miR-34b-5p, mmu-miR-362-3p, mmu-miR-362-5p, mmu-miR-363-5p, mmu-miR-376c-3p, mmu-miR-377-3p, mmu-miR-381-3p, mmu-miR-410-3p, mmu-miR-425-5p, mmu-miR-431-5p, mmu-miR-450b-3p, mmu-miR-451a, mmu-miR-466a-3p, mmu-miR-466a-5p, mmu-miR-466b-3p, mmu-miR-466c-3p,
mmu-miR-466d-3p, mmu-miR-466d-5p, mmu-miR-466e-3p, mmu-miR-466e-5p, mmu-miR-466f-3p, mmu-miR-466h-3p, mmu-miR-466i-3p, mmu-miR-466i-5p, mmu-miR-466k, mmu-miR-466l-3p, mmu-miR-466l-5p, mmu-miR-466m-3p, mmu-miR-466n-3p, mmu-miR-466o-3p, mmu-miR-466p-3p, mmu-miR-466p-5p, mmu-miR-466q, mmu-miR-467f, mmu-miR-467g, mmu-miR-504-5p, mmu-miR-5101, mmu-miR-511-3p, mmu-miR-5112, mmu-miR-5113, mmu-miR-5125,
mmu-miR-5127, mmu-miR-5135, mmu-miR-539-3p, mmu-miR-539-5p, mmu-miR-541-5p, mmu-miR-542-3p, mmu-miR-6516-3p, mmu-miR-665-3p, mmu-miR-669c-3p, mmu-miR-669e-3p, mmu-miR-669e-5p, mmu-miR-669f-3p, mmu-miR-669g, mmu-miR-669m-3p, mmu-miR-672-3p, mmu-miR-683, mmu-miR-686, mmu-miR-692, mmu-miR-693-5p, mmu-miR-694, mmu-miR-706, mmu-miR-709, mmu-miR-717, mmu-miR-741-3p, mmu-miR-758-3p,
mmu-miR-759, mmu-miR-7a-1-3p, mmu-miR-7a-2-3p, mmu-miR-7b-5p, mmu-miR-875-3p, mmu-miR-876-5p, mmu-miR-882, mmu-miR-9-5p, mmu-miR-96-5p

microRNA set: GABAergic synapse
